Organism: Homo sapiens
Source: DGIdb

Targets (14):
- ADRA1A (adrenoceptor alpha 1A): agonist; ChEMBL, GuideToPharmacology, TEND, TdgClinicalTrial
- ADRA1B (adrenoceptor alpha 1B): agonist; ChEMBL, GuideToPharmacology
- ADRA1D (adrenoceptor alpha 1D): agonist; ChEMBL, GuideToPharmacology
- ADRA2A (adrenoceptor alpha 2A): agonist; ChEMBL, DTC, GuideToPharmacology, TEND, TTD, TdgClinicalTrial
- ADRA2B (adrenoceptor alpha 2B): agonist; ChEMBL, GuideToPharmacology
- ADRA2C (adrenoceptor alpha 2C): agonist; ChEMBL, GuideToPharmacology
- CYP2D6 (cytochrome P450 family 2 subfamily D member 6 (gene/pseudogene)): DTC
- CYP3A4 (cytochrome P450 family 3 subfamily A member 4): DTC
- G6PD (glucose-6-phosphate dehydrogenase): FDA
- HTR1A (5-hydroxytryptamine receptor 1A): DTC
- HTR1B (5-hydroxytryptamine receptor 1B): agonist; GuideToPharmacology
- HTR1D (5-hydroxytryptamine receptor 1D): agonist; GuideToPharmacology
- HTR2C (5-hydroxytryptamine receptor 2C): agonist; GuideToPharmacology
- KCNH2 (potassium voltage-gated channel subfamily H member 2): DTC

Compound: OXYMETAZOLINE HYDROCHLORIDE
